Phenotype: Facial asymmetry
Species: Homo sapiens
Database: Human Phenotype Ontology gene annotations
Description: An abnormal difference between the left and right sides of the face.
Identifier: HP:0000324
Synonyms: Asymmetric facies; Asymmetry of face; Asymmetry of right and left side of face; Crooked face; Unsymmetrical face
Parent terms: is a Abnormal facial shape
Child terms with annotated genes: Craniofacial asymmetry (7); Hemifacial hypertrophy (1); Hemifacial hypoplasia (5); Asymmetric crying face (3)

Genes with this phenotype in their diseases (153):
- IDH1: Ollier disease (ORPHA:296, occasional)
- PIEZO2: Gordon syndrome (OMIM:114300); Gordon syndrome (ORPHA:376, occasional)
- SMC3: Cornelia de Lange syndrome 3 (OMIM:610759, 1/16)
- SF3B2: craniofacial microsomia 1 (OMIM:164210, 6/8)
- CLTCL1 (clathrin heavy chain like 1): Congenital insensitivity to pain with severe intellectual disability (ORPHA:453510, occasional)
- OFD1: orofaciodigital syndrome I (OMIM:311200, 1/6); Orofaciodigital syndrome type 1 (ORPHA:2750, frequent)
- SOX5: Lamb-Shaffer syndrome (OMIM:616803)
- PALB2: Fanconi anemia (ORPHA:84, occasional)
- CHN1: Duane retraction syndrome (ORPHA:233, occasional)
- COL2A1 (collagen type II alpha 1 chain): Spondylometaphyseal dysplasia, 'corner fracture' type (ORPHA:93315, occasional)
- GLI2: holoprosencephaly 9 (OMIM:610829, 1/4)
- NTRK2: obesity, hyperphagia, and developmental delay (OMIM:613886)
- DDX59: orofaciodigital syndrome V (OMIM:174300, 1/3)
- AKT1 (AKT serine/threonine kinase 1): Proteus syndrome (ORPHA:744, occasional)
- FGFR2: Apert syndrome (ORPHA:87, frequent); Saethre-Chotzen syndrome (OMIM:101400); Saethre-Chotzen syndrome (ORPHA:794, very frequent)
- YY1: Gabriele-de Vries syndrome (ORPHA:506358, frequent); Gabriele de Vries syndrome (OMIM:617557, 7/10)
- SMS: intellectual developmental disorder, X-linked, syndromic, Snyder-Robinson type (OMIM:309583, 2/2); X-linked intellectual disability, Snyder type (ORPHA:3063, frequent)
- SLX4: Fanconi anemia (ORPHA:84, occasional)
- BRCA1: Fanconi anemia (ORPHA:84, occasional)
- BRCA2 (BRCA2 DNA repair associated): Fanconi anemia (ORPHA:84, occasional)
- RAD51C: Fanconi anemia (ORPHA:84, occasional)
- ZSCAN10: otofacial neurodevelopmental syndrome (OMIM:620910, 4/7)
- USP9X (ubiquitin specific peptidase 9 X-linked): X-linked female restricted facial dysmorphism-short stature-choanal atresia-intellectual disability (ORPHA:480880, occasional); intellectual developmental disorder, X-linked 99, syndromic, female-restricted (OMIM:300968)
- AKT2: hypoinsulinemic hypoglycemia and body hemihypertrophy (OMIM:240900, 1/3)
- FLI1: Jacobsen syndrome (ORPHA:2308, frequent)
- SIX5: BOR syndrome (ORPHA:107, occasional)
- TGFBR1: Loeys-Dietz syndrome 1 (OMIM:609192, 1/1)
- TM2D3: neurocardiorenal malformation syndrome (OMIM:621379, 1/1)
- PTH1R: Ollier disease (ORPHA:296, occasional); metaphyseal chondrodysplasia, Jansen type (OMIM:156400, 1/6)
- SP7: osteogenesis imperfecta type 12 (OMIM:613849, 1/1)
- ELMO2: primary intraosseous venous malformation (OMIM:606893, 8/8)
- PIGA: multiple congenital anomalies-hypotonia-seizures syndrome 2 (OMIM:300868, 1/1)
- SALL4: Duane retraction syndrome (ORPHA:233, occasional); Duane-radial ray syndrome (OMIM:607323)
- NOG: Multiple synostoses syndrome (ORPHA:3237, occasional)
- EDNRA: mandibulofacial dysostosis with alopecia (OMIM:616367)
- ERCC4: Fanconi anemia (ORPHA:84, occasional)
- NFIX: Malan overgrowth syndrome (ORPHA:420179, occasional)
- CDH11: Elsahy-Waters syndrome (OMIM:211380, very rare)
- KCNJ5: Andersen-Tawil syndrome (ORPHA:37553, occasional)
- FGFR3: Saethre-Chotzen syndrome (ORPHA:794, very frequent)
- SEMA3E (semaphorin 3E): CHARGE syndrome (ORPHA:138, frequent)
- KMT2D: choanal atresia-athelia-hypothyroidism-delayed puberty-short stature syndrome (OMIM:620186, 1/9)
- FANCM: Fanconi anemia (ORPHA:84, occasional)
- PURA: PURA-related severe neonatal hypotonia-seizures-encephalopathy syndrome due to a point mutation (ORPHA:438216, occasional)
- ATR: Seckel syndrome 1 (OMIM:210600)
- RNU2-2: developmental and epileptic encephalopathy 119 (OMIM:621304, 2/2)
- MAD2L2: Fanconi anemia (ORPHA:84, occasional)
- KMT2A: Wiedemann-Steiner syndrome (ORPHA:319182, frequent)
- EBF3 (EBF transcription factor 3): Distal deletion 10q syndrome (ORPHA:96148, occasional)
- FANCI: Fanconi anemia (ORPHA:84, occasional)
- FRAS1: Fraser syndrome 1 (OMIM:219000, 1/2)
- TRIO (trio Rho guanine nucleotide exchange factor): intellectual developmental disorder, autosomal dominant 44, with microcephaly (OMIM:617061, 4/18); Micrognathia-recurrent infections-behavioral abnormalities-mild intellectual disability syndrome (ORPHA:476126, frequent)
- SMC1A: developmental and epileptic encephalopathy, 85, with or without midline brain defects (OMIM:301044, 1/10)
- HDAC9 (histone deacetylase 9): auriculocondylar syndrome 4 (OMIM:620457, 6/10)
- TWIST1: Saethre-Chotzen syndrome (OMIM:101400); Saethre-Chotzen syndrome (ORPHA:794, very frequent)
- MYH3: Autosomal recessive multiple pterygium syndrome (ORPHA:2990, frequent)
- KCNK3: developmental delay with sleep apnea (OMIM:621402, 1/1)
- FAAP100: Fanconi anemia (ORPHA:84, occasional)
- GNAS: McCune-Albright syndrome (OMIM:174800); McCune-Albright syndrome (ORPHA:562, occasional)
- IDH2: Ollier disease (ORPHA:296, occasional)
- SEPTIN9: amyotrophic neuralgia (OMIM:162100)
- SIX1: BOR syndrome (ORPHA:107, occasional); Branchiootic syndrome (ORPHA:52429, occasional)
- POLR1B: Treacher Collins syndrome 4 (OMIM:618939, 2/6)
- NRAS: Linear nevus sebaceus syndrome (ORPHA:2612, frequent)
- RFX7: intellectual developmental disorder, autosomal dominant 71, with behavioral abnormalities (OMIM:620330, 1/14)
- NBAS: short stature-optic atrophy-Pelger-Huët anomaly syndrome (OMIM:614800, 24/34)
- ASPH (aspartate beta-hydroxylase): facial dysmorphism-lens dislocation-anterior segment abnormalities-spontaneous filtering blebs syndrome (OMIM:601552, 2/4)
- CHST14: Ehlers-Danlos syndrome, musculocontractural type 1 (OMIM:601776, 5/5)
- GON4L: Li-Takada-Miyake syndrome (OMIM:621212, 2/3)
- H19: Silver-Russell syndrome due to 11p15 microduplication (ORPHA:231144, occasional); Isolated hemihyperplasia (ORPHA:2128, frequent)
- ANOS1: hypogonadotropic hypogonadism 1 with or without anosmia (OMIM:308700, occasional)
- DACT1: Townes-Brocks syndrome (ORPHA:857, occasional)
- TRPM3: neurodevelopmental disorder with hypotonia, dysmorphic facies, and skeletal anomalies, with or without seizures (OMIM:620224, 1/7)
- CRKL: Distal 22q11.2 microdeletion syndrome (ORPHA:261330, occasional)
- SET: intellectual developmental disorder, autosomal dominant 58 (OMIM:618106, 2/10)
- KAT6A (lysine acetyltransferase 6A): autosomal dominant intellectual disability-craniofacial anomalies-cardiac defects syndrome (OMIM:616268, 2/5)
- EYA1: BOR syndrome (ORPHA:107, occasional); Branchiootic syndrome (ORPHA:52429, occasional)
- RFWD3: Fanconi anemia (ORPHA:84, occasional)
- SLC37A4: congenital disorder of glycosylation, type IIw (OMIM:619525, 1/1)
- FANCE: Fanconi anemia (ORPHA:84, occasional)
- FANCB: Fanconi anemia (ORPHA:84, occasional)
- FANCD2: Fanconi anemia (ORPHA:84, occasional)
- FGF9 (fibroblast growth factor 9): Multiple synostoses syndrome (ORPHA:3237, occasional)
- FANCC: Fanconi anemia (ORPHA:84, occasional)
- ELOVL4: Spinocerebellar ataxia type 34 (ORPHA:1955, occasional)
- FN1: Spondylometaphyseal dysplasia, 'corner fracture' type (ORPHA:93315, occasional)
- IGF2: Silver-Russell syndrome due to 11p15 microduplication (ORPHA:231144, occasional); Isolated hemihyperplasia (ORPHA:2128, frequent)
- GDF6: Multiple synostoses syndrome (ORPHA:3237, occasional); Klippel-Feil syndrome 1, autosomal dominant (OMIM:118100); Isolated Klippel-Feil syndrome (ORPHA:2345, very frequent)
- MAN2C1: congenital disorder of deglycosylation 2 (OMIM:619775, 1/5)
- FLNA (filamin A): Melnick-Needles syndrome (ORPHA:2484, frequent)
- PSMD12: Stankiewicz-Isidor syndrome (OMIM:617516, 1/3)
- CDK13: congenital heart defects, dysmorphic facial features, and intellectual developmental disorder (OMIM:617360, 1/7)
- DHX37: neurodevelopmental disorder with brain anomalies and with or without vertebral or cardiac anomalies (OMIM:618731, 1/5)
- LRP4: sclerosteosis 2 (OMIM:614305, 1/2)
- KDM4B: intellectual developmental disorder, autosomal dominant 65 (OMIM:619320, 1/9)
- GTF3C3: neurodevelopmental disorder with dysmorphic facies, brain anomalies, and seizures (OMIM:621201, 1/12)
- GDF3 (growth differentiation factor 3): Isolated Klippel-Feil syndrome (ORPHA:2345, very frequent)
- HRAS: Linear nevus sebaceus syndrome (ORPHA:2612, frequent)
- GDF5: Multiple synostoses syndrome (ORPHA:3237, occasional)
- XRCC2: Fanconi anemia (ORPHA:84, occasional)
- NF1: Neurofibromatosis type 1 due to NF1 mutation or intragenic deletion (ORPHA:363700, occasional)
- MYH8: trismus-pseudocamptodactyly syndrome (OMIM:158300)
- FANCG: Fanconi anemia (ORPHA:84, occasional)
- SLC12A6: agenesis of the corpus callosum with peripheral neuropathy (OMIM:218000)
- SF3B4: Nager acrofacial dysostosis (OMIM:154400, 1/1)
- PORCN: focal dermal hypoplasia (OMIM:305600); Focal dermal hypoplasia (ORPHA:2092, very frequent)
- CHD7: CHARGE syndrome (ORPHA:138, frequent); CHARGE syndrome (OMIM:214800, 36/56)
- UBE2T: Fanconi anemia (ORPHA:84, occasional)
- SMO: Curry-Jones syndrome (OMIM:601707, 3/10); Curry-Jones syndrome (ORPHA:1553, frequent)
- PIK3CA: CLOVES syndrome (ORPHA:140944, frequent); Megalencephaly-capillary malformation-polymicrogyria syndrome (ORPHA:60040, very frequent); CLAPO syndrome (ORPHA:168984, frequent); 2 more
- SIN3A: chromosome 15q24 deletion syndrome (OMIM:613406); 15q24 microdeletion syndrome (ORPHA:94065, occasional)
- STAT3: Autosomal dominant hyper-IgE syndrome due to STAT3 deficiency (ORPHA:2314, frequent)
- KRAS: Linear nevus sebaceus syndrome (ORPHA:2612, frequent); oculoectodermal syndrome (OMIM:600268)
- PPP2R5D: Houge-Janssens syndrome type 1 (ORPHA:457279, very rare)
- GNAI3: Auriculocondylar syndrome (ORPHA:137888, frequent)
- COL1A1: Caffey disease (ORPHA:1310, occasional)
- MAPK1: Distal 22q11.2 microdeletion syndrome (ORPHA:261330, occasional)
- EBP: X-linked dominant chondrodysplasia punctata (ORPHA:35173, frequent)
- FANCF: Fanconi anemia (ORPHA:84, occasional)
- MYCN: Feingold syndrome type 1 (OMIM:164280)
- NEUROG1: cranial dysinnervation disorder, congenital, with absent corneal reflex and developmental delay (OMIM:620469, 2/2)
- BMP4: microphthalmia with brain and digit anomalies (OMIM:607932)
- DHRS3: craniosynostosis-scoliosis syndrome (OMIM:621499, 1/1)
- PKD2: polycystic kidney disease 2 (OMIM:613095, occasional)
- CHRNG: Autosomal recessive multiple pterygium syndrome (ORPHA:2990, frequent)
- CEP85L: Posterior-predominant lissencephaly-broad flat pons and medulla-midline crossing defects syndrome (ORPHA:572013, occasional)
- ZIC1: structural brain anomalies with impaired intellectual development and craniosynostosis (OMIM:618736)
- CTNND1: blepharocheilodontic syndrome 2 (OMIM:617681, very rare)
- BRIP1: Fanconi anemia (ORPHA:84, occasional)
- KDM2B: neurodevelopmental disorder with congenital cardiac defects and variable renal and ocular abnormalities (OMIM:621474, 2/8)
- GUSB (glucuronidase beta): mucopolysaccharidosis type 7 (OMIM:253220, 1/1)
- EDN1 (endothelin 1): Auriculocondylar syndrome (ORPHA:137888, frequent)
- MACF1: Posterior-predominant lissencephaly-broad flat pons and medulla-midline crossing defects syndrome (ORPHA:572013, occasional)
- SALL1: Townes-Brocks syndrome (ORPHA:857, occasional)
- SCARF2: Van den Ende-Gupta syndrome (ORPHA:2460, frequent)
- POLR1A: acrofacial dysostosis Cincinnati type (OMIM:616462, 3/18)
- PLCB4: Auriculocondylar syndrome (ORPHA:137888, frequent)
- SON (SON DNA and RNA binding protein): ZTTK syndrome (OMIM:617140); ZTTK syndrome (ORPHA:500150, occasional)
- FANCA: Fanconi anemia (ORPHA:84, occasional)
- SATB2: SATB2-associated syndrome due to a pathogenic variant (ORPHA:576283, frequent); SATB2-associated syndrome due to a chromosomal rearrangement (ORPHA:251028, occasional); 2q32q33 deletion syndrome (ORPHA:251019, occasional)
- MEOX1: Isolated Klippel-Feil syndrome (ORPHA:2345, very frequent)
- RHOA (ras homolog family member A): ectodermal dysplasia with facial dysmorphism and acral, ocular, and brain anomalies (OMIM:618727, 7/7)
- RAD51: Fanconi anemia (ORPHA:84, occasional)
- BCR: Distal 22q11.2 microdeletion syndrome (ORPHA:261330, occasional)
- MAFB (MAF bZIP transcription factor B): Duane retraction syndrome (ORPHA:233, occasional)
- EFNB1: Craniofrontonasal dysplasia (ORPHA:1520, frequent); craniofrontonasal syndrome (OMIM:304110, 3/5)
- ADAT3: Intellectual disability-strabismus syndrome (ORPHA:363528, occasional)
- CEP152: Seckel syndrome 5 (OMIM:613823, 2/8)
- RNU4-2: neurodevelopmental disorder with hypotonia, brain anomalies, distinctive facies, and absent language (OMIM:620851, 1/49)
- FANCL: Fanconi anemia (ORPHA:84, occasional)
- KCNJ2: Andersen-Tawil syndrome (OMIM:170390); Andersen-Tawil syndrome (ORPHA:37553, occasional)
- PPP2R1A: Houge-Janssens syndrome 2 (OMIM:616362, 1/3); Houge-Janssens syndrome type 2 (ORPHA:457284, occasional)
- KCNQ1OT1: Isolated hemihyperplasia (ORPHA:2128, frequent)

Genes in whose patients this phenotype was looked for and not seen (1):
- PLCB4 : auriculocondylar syndrome 2B (OMIM:620458, 0/1)

Further genes annotated to more specific terms (11):
- CACHD1 (cache domain containing 1)
- CPLX1 (complexin 1)
- CTBP1 (C-terminal binding protein 1)
- FGFRL1 (fibroblast growth factor receptor like 1)
- HIVEP2 (HIVEP zinc finger 2)
- LETM1 (leucine zipper and EF-hand containing transmembrane protein 1)
- MAF (MAF bZIP transcription factor)
- NSD2 (nuclear receptor binding SET domain protein 2)
- PIGN (phosphatidylinositol glycan anchor biosynthesis class N)
- PUF60 (poly(U) binding splicing factor 60)
- WHCR (Wolf-Hirschhorn syndrome)
